GO term: 5-aminolevulinate synthase activity
Species: Drosophila melanogaster
Database: Gene Ontology annotations
Description: Catalysis of the reaction: glycine + H+ + succinyl-CoA = 5-aminolevulinate + CO2 + CoA.
Identifier: GO:0003870
Parent terms: is a N-succinyltransferase activity
Aspect: molecular function
Evidence codes: IBA biological aspect of ancestor; IEA electronic annotation; ISS sequence or structural similarity

Genes annotated directly (1):
- Alas (Aminolevulinate synthase): enables, IEA; ISS; IBA; ISS PMID:10601299
